# resistance to chemicals: increased (oleic acid)

Organism: Saccharomyces cerevisiae S288C
Source: Saccharomyces Genome Database phenotype annotations

Genes whose perturbation gives this phenotype (22):
- AIM11 (Aim11p): null, systematic mutation set, growth stimulated by oleic acid while it is inhibited by palmitoleic acid PMID:23071506
- EAF7 (Eaf7p): null, systematic mutation set, growth stimulated by both oleic acid and palmitoleic acid PMID:23071506
- MMM1 (ERMES complex subunit MMM1): null, systematic mutation set, growth stimulated by both oleic acid and palmitoleic acid PMID:23071506
- PKC1 (protein kinase C): null, classical genetics, high osmolarity medium, growth stimulated by oleic acid while it is inhibited by palmitoleic acid PMID:23071506
- ICL1 (isocitrate lyase 1): null, systematic mutation set, growth stimulated by both oleic acid and palmitoleic acid PMID:23071506
- SAM37 (SAM complex subunit SAM37): null, systematic mutation set, growth stimulated by both oleic acid and palmitoleic acid PMID:23071506
- DOC1 (anaphase promoting complex subunit DOC1): null, systematic mutation set, growth stimulated by both oleic acid and palmitoleic acid PMID:23071506
- BCK1 (mitogen-activated protein kinase kinase kinase BCK1): null, systematic mutation set, growth stimulated by oleic acid while it is inhibited by palmitoleic acid PMID:23071506
- ASM4 (FG-nucleoporin ASM4): null, systematic mutation set, growth stimulated by both oleic acid and palmitoleic acid PMID:23071506
- PAC10 (tubulin-binding prefolding complex subunit PAC10): null, systematic mutation set, growth stimulated by both oleic acid and palmitoleic acid PMID:23071506
- MRP49 (mitochondrial 54S ribosomal protein mL61 MRP49): null, systematic mutation set, growth stimulated by both oleic acid and palmitoleic acid PMID:23071506
- TUS1 (Rho family guanine nucleotide exchange factor TUS1): null, classical genetics, elevated temperature (39°C), growth stimulation by oleic acid is further enhanced due to altered membrane fluidity at higher temp PMID:23071506; null, systematic mutation set, growth stimulated by oleic acid while it is inhibited by palmitoleic acid PMID:23071506
- CNM67 (Cnm67p): null, systematic mutation set, growth stimulated by oleic acid while it is inhibited by palmitoleic acid PMID:23071506
- SOD2 (superoxide dismutase SOD2): null, systematic mutation set, growth stimulated by oleic acid while it is unaffected by palmitoleic acid PMID:23071506
- TDA3 (Tda3p): null, systematic mutation set, growth stimulated by oleic acid while it is inhibited by palmitoleic acid PMID:23071506
- VRP1 (Vrp1p): null, systematic mutation set, growth stimulated by oleic acid while it is inhibited by palmitoleic acid PMID:23071506
- RHO1 (Rho family GTPase RHO1): conditional, classical genetics, semi-permissive temperature (34°C), growth is enhanced for class-A alleles which also includes rho1-2 PMID:23071506
- PMP3 (Pmp3p): null, systematic mutation set, growth stimulated by both oleic acid and palmitoleic acid PMID:23071506
- YGL218W: null, systematic mutation set, growth stimulated by both oleic acid and palmitoleic acid PMID:23071506
- MAC1 (Mac1p): null, systematic mutation set, growth stimulated by oleic acid while it is inhibited by palmitoleic acid PMID:23071506
- SEM1 (proteasome regulatory particle lid subunit SEM1): null, systematic mutation set, growth stimulated by oleic acid while it is unaffected by palmitoleic acid PMID:23071506
- CAT8 (DNA-binding transcription factor CAT8): null, systematic mutation set, growth stimulated by both oleic acid and palmitoleic acid PMID:23071506

Parent terms: is a resistance to chemicals: increased
